Organism: Mus musculus
Source: miEAA, GO Annotations indirect mature

microRNAs (81):
mmu-let-7b-5p, mmu-miR-10a-5p, mmu-miR-10b-5p, mmu-miR-1192, mmu-miR-1195, mmu-miR-1199-5p, mmu-miR-124-3p, mmu-miR-1251-5p, mmu-miR-125a-5p, mmu-miR-125b-5p, mmu-miR-146a-5p, mmu-miR-149-5p, mmu-miR-15a-5p, mmu-miR-17-5p, mmu-miR-181a-5p, mmu-miR-181b-5p, mmu-miR-181c-5p, mmu-miR-181d-5p, mmu-miR-188-5p, mmu-miR-1942, mmu-miR-1952, mmu-miR-19b-3p, mmu-miR-1a-3p, mmu-miR-203-3p, mmu-miR-2136,
mmu-miR-218-5p, mmu-miR-24-3p, mmu-miR-26a-5p, mmu-miR-297a-5p, mmu-miR-297b-3p, mmu-miR-301b-3p, mmu-miR-3064-3p, mmu-miR-3065-5p, mmu-miR-3071-5p, mmu-miR-3074-2-3p, mmu-miR-3075-5p, mmu-miR-3086-3p, mmu-miR-3089-5p, mmu-miR-30e-5p, mmu-miR-3109-3p, mmu-miR-329-3p, mmu-miR-339-5p, mmu-miR-340-5p, mmu-miR-344d-3p, mmu-miR-344e-3p, mmu-miR-3473c, mmu-miR-34b-5p, mmu-miR-362-3p, mmu-miR-362-5p, mmu-miR-384-3p,
mmu-miR-410-3p, mmu-miR-425-5p, mmu-miR-466a-3p, mmu-miR-466d-3p, mmu-miR-466d-5p, mmu-miR-466e-3p, mmu-miR-466i-3p, mmu-miR-466i-5p, mmu-miR-466k, mmu-miR-466l-5p, mmu-miR-466n-3p, mmu-miR-467g, mmu-miR-495-3p, mmu-miR-5104, mmu-miR-5135, mmu-miR-541-5p, mmu-miR-664-3p, mmu-miR-665-3p, mmu-miR-669a-5p, mmu-miR-669f-3p, mmu-miR-669f-5p, mmu-miR-669l-5p, mmu-miR-669m-3p, mmu-miR-669p-5p, mmu-miR-706,
mmu-miR-712-5p, mmu-miR-741-3p, mmu-miR-764-5p, mmu-miR-7b-5p, mmu-miR-804, mmu-miR-9-5p

microRNA set: regulation of the force of heart contraction (GO:0002026)
